# response to reactive oxygen species (GO:0000302)

Organism: Drosophila melanogaster
Source: FlyEnrichr library GO Biological Process GeneRIF Predicted zscore
Set type: genes predicted for the term from their co-expression with genes already linked to it

Genes (105):
- AP-2alpha (Adaptor Protein complex 2, alpha subunit)
- Asx (Additional sex combs)
- boss (bride of sevenless)
- bru1 (bruno 1)
- bs (blistered)
- Ca-alpha1D (Ca[2+]-channel protein alpha[[1]] subunit D)
- cac (cacophony)
- Calx (Na/Ca-exchange protein)
- CanA1 (Calcineurin A1)
- CG6927 (uncharacterized protein)
- chif (chiffon)
- ck (crinkled)
- cno (canoe)
- Cnot4 (CCR4-NOT transcription complex subunit 4)
- crb (crumbs)
- CycA (Cyclin A)
- CycG (Cyclin G)
- Dab (Disabled)
- dco (discs overgrown)
- DCTN1-p150 (Dynactin 1, p150 subunit)
- didum (dilute class unconventional myosin)
- DMAP1 (DNA methyltransferase 1 associated protein 1)
- dnr1 (defense repressor 1)
- dom (domino)
- DopEcR (Dopamine/Ecdysteroid receptor)
- Drep2 (DNA fragmentation factor-related protein 2)
- Duox (Dual oxidase)
- E(bx) (Enhancer of bithorax)
- E23 (Early gene at 23)
- eIF4G1 (eukaryotic translation initiation factor 4G1)
- elg1 (enhanced level of genomic instability 1)
- EndoA (Endophilin A)
- Fife (fife)
- flfl (falafel)
- for (foraging)
- fs(1)M3 (female sterile (1) M3)
- fs(1)N (female sterile (1) Nasrat)
- ftz-f1 (ftz transcription factor 1)
- Fur1 (Furin 1)
- G9a (G9a)
- GluClalpha (Glutamate-gated chloride channel subunit alpha)
- gwl (greatwall)
- Gyc76C (Guanylyl cyclase at 76C)
- hppy (happyhour)
- Jarid2 (Jumonji, AT rich interactive domain 2)
- Kdm5 (Lysine demethylase 5)
- Khc-73 (Kinesin heavy chain 73)
- kis (kismet)
- lap (like-AP180)
- Letm1 (Leucine zipper and EF-hand containing transmembrane protein 1)
- LIMK1 (LIM domain kinase 1)
- lola (longitudinals lacking)
- LpR2 (Lipophorin receptor 2)
- Lsd-2 (Lipid storage droplet-2)
- Mhcl (Myosin heavy chain-like)
- milt (milton)
- mol (moladietz)
- msl-1 (male-specific lethal 1)
- na (narrow abdomen)
- NaCP60E (Na channel protein 60E)
- Nmdar1 (NMDA receptor 1)
- nompC (no mechanoreceptor potential C)
- Nost (Nostrin)
- NSD (Nuclear receptor binding SET domain protein)
- oc (ocelliless)
- otu (ovarian tumor)
- ovo (ovo)
- oxt (peptide O-xylosyltransferase)
- pasha (partner of drosha)
- Pi4KIIIalpha (Phosphatidylinositol 4-kinase III alpha)
- Piezo (piezo)
- PlexA (Plexin A)
- psq (pipsqueak)
- Ptp69D (Protein tyrosine phosphatase 69D)
- Pxt (Peroxinectin-like)
- pyd (polychaetoid)
- qvr (quiver)
- raptor (raptor)
- ras (raspberry)
- retn (retained)
- RhoGAP100F (Rho GTPase activating protein at 100F)
- sdk (sidekick)
- shot (short stop)
- siz (schizo)
- skd (skuld)
- sky (skywalker)
- slo (slowpoke)
- smg (smaug)
- SoYb (Sister of Yb)
- spir (spire)
- Spt5 (Spt5)
- Srrm1 (Serine-arginine repetitive matrix 1)
- su(Hw) (suppressor of Hairy wing)
- syd (sunday driver)
- Tao (Tao)
- tay (tay bridge)
- Top1 (Topoisomerase 1)
- tor (torso)
- trbl (tribbles)
- tutl (turtle)
- unc79 (uncoordinated 79)
- unc80 (uncoordinated 80)
- vas (vasa)
- Vav (Vav guanine nucleotide exchange factor)
- wisp (wispy)
